Organism: Homo sapiens
Source: miEAA, miRTarBase mature

microRNAs (55):
hsa-miR-3158-3p, hsa-miR-4721, hsa-miR-3184-5p, hsa-miR-3136-3p, hsa-miR-1266-3p, hsa-miR-4321, hsa-miR-3180-3p, hsa-miR-6791-5p, hsa-miR-423-5p, hsa-miR-377-3p, hsa-miR-6884-3p, hsa-miR-3622a-5p, hsa-miR-8485, hsa-miR-7155-3p, hsa-miR-6715b-5p, hsa-miR-605-5p, hsa-miR-1206, hsa-miR-3960, hsa-miR-519d-5p, hsa-miR-140-3p, hsa-miR-6878-3p, hsa-miR-4269, hsa-miR-3689a-3p, hsa-miR-6811-3p, hsa-miR-6816-5p,
hsa-miR-3119, hsa-miR-4486, hsa-miR-4467, hsa-miR-4292, hsa-miR-6853-3p, hsa-miR-4725-5p, hsa-miR-4762-5p, hsa-miR-6871-5p, hsa-miR-744-5p, hsa-miR-1182, hsa-miR-3180, hsa-miR-6744-3p, hsa-miR-8072, hsa-miR-3692-3p, hsa-miR-6779-5p, hsa-miR-552-5p, hsa-miR-4737, hsa-miR-6780a-5p, hsa-miR-3196, hsa-miR-3689b-3p, hsa-miR-1273h-5p, hsa-miR-939-3p, hsa-miR-339-5p, hsa-miR-6768-5p, hsa-miR-381-5p,
hsa-miR-3689c, hsa-miR-4746-3p, hsa-miR-4757-5p, hsa-miR-30b-3p, hsa-miR-504-5p

microRNA set: NANOS1
